Organism: Arabidopsis thaliana
Source: Gene Ontology annotations
Aspect: molecular function
Evidence codes: IEA electronic annotation

Genes annotated directly: enables, IEA (4):
AT2G35840, AT3G54270, SPP2, SPP1

GO term: sucrose-phosphate phosphatase activity
Catalysis of the reaction: sucrose 6F-phosphate + H2O = sucrose + phosphate.
Identifier: GO:0050307
Synonyms: sucrose-6F-phosphate phosphohydrolase activity
Parent terms: is a sugar-phosphatase activity
